GO term: protein carboxyl O-methyltransferase activity
Species: Caenorhabditis elegans
Database: Gene Ontology annotations
Description: Catalysis of the transfer of a methyl group to a carboxyl group on a protein.
Identifier: GO:0051998
Synonyms: protein carboxyl methyltransferase activity
Parent terms: is a protein methyltransferase activity; is a carboxyl-O-methyltransferase activity
Child terms with annotated genes: protein C-terminal carboxyl O-methyltransferase activity (3); protein-L-isoaspartate (D-aspartate) O-methyltransferase activity (2); protein-glutamate O-methyltransferase activity (1)
Aspect: molecular function
Evidence codes: IEA electronic annotation

Genes annotated directly (1):
- F31D4.2 (Sugar phosphate phosphatase): enables, IEA

Further genes annotated to more specific terms (5):
icmt-1, lcmt-1, M01E11.1, pcm-1, R119.5
